FOXB1 (forkhead box B1)
Homo sapiens, ChEA3 tissue library, adipose

Content: genes co-expressed with the factor in samples of this tissue

Co-expressed genes (300):
ZAN, GSX1, RP11-104H15.12, MUC12, GRM4, MUC4, SLC22A8, APOC2, KNCN, GOLGA8G, GOLGA6L2, MUC17, CACNA1B, SPATA31A1, GPR179, KCNJ9, ZDHHC22, C10orf71, KLK4, SLC6A11, RP1L1, KRT42P, MUC6, SCRT2, RP11-342M3.2,
RP3-407E4.3, HTR3C, LLNLR-304A6.2, OPN1MW, FOXI2, FOXN1, PLA2G2F, POM121L6P, SRRM1P3, AC026369.1, KLK15, MUC2, RP11-1023L17.2, OTOG, GNG13, CHRNA4, GRM2, PAX2, AC009299.4, RP11-98J23.1, ACTL9, RP11-989E6.11, SPMAP2, AC105339.1, ST8SIA2,
COX6B2, KCNH4, CACNA1F, DNM1P34, AC079355.1, FOXP3, MUC3A, RP11-794P6.2, CGB7, KRTAP10-10, SSX2, AC092933.4, U82695.5, CAPN13, EPS8L3, GOLGA6L1, EPHA8, CACNG8, OTX1, KCNT1, SCRT1, REXO1L1P, SOHLH1, PGLYRP2, ODAD1,
AC069513.1, DAO, PSMB11, AC114783.1, PRR36, DPYSL5, ACTL6B, GAB4, IGFN1, CPNE6, RP11-483E23.2, FGD5P1, PNMA5, RP11-823P9.3, PRR30, JPH4, RP11-395L14.13, CALB1, SLC12A3, USP17L23, NCAN, PAX4, GABRP, ABC13-47488600E17.1, ITIH6,
ERVW-2, MROH7, REXO1L6P, ALG3P1, GOLGA6L6, CT476828.21, CT476828.5, SLC34A1, COL2A1, AVPR1B, FAM90A27P, LMX1B, CASP14, EMX1, FAM169BP, DDX11L16, RP11-404K5.2, HTR6, RP11-432M8.5, TMEM179, INHBC, RP11-75A9.1, DNM1P31, ASIC4, SIAH3,
LHFPL4, MPIG6B, KCNC1, ATP6V0CP1, KRTAP10-11, CREB3L3, U82671.8, CRX, BSND, SPATA31A5, GFY, GFI1B, GOLGA6D, CATSPERG, KLK14, STRC, FAM221B, HOXB1, ODF4, NOS1, TUBB4A, USP17L24, USP17L25, USP17L26, HAP1,
RSPO4, C3P1, SPATA31B1P, NPBWR2, GPR148, NAT16, SCGB3A2, RP11-240B13.2, CCDC27, PRSS27, RTP5, TMEM91, GOLGA6L17P, KIR3DL2, AQP6, MTND5P31, TP53TG3E, PCSK5, PCDH11Y, ASCL1, SALL1P1, C13orf42, MUC5B, LL0XNC01-16G2.1, MED15P9,
RP11-797H7.1, KRT3, SCGB2B2, ABHD12B, NXF5, CFAP99, HMGB1P39, MFRP, RP11-382D8.5, CIMIP5, SPATA31E3P, KRT16P1, SLC23A1, B3GNT6, HHLA1, USP17L11, SLC47A2, POU2AF1, HCN4, DUOX2, RP11-24M17.5, FBN3, KCNA7, TULP1, GGT3P,
SPACA6, PLK5, OR5BD1P, RTBDN, OR10P1, VRTN, PROM2, MUCL3, IRGM, VWA3B, MTND6P8, FAM131C, TMPRSS6, FKBP4P7, PTGES3L, RP11-93M12.1, C19orf84, GOLGA6L7, TEX13B, SYT3, CYP2F1, CA5A, TP53TG3HP, B3GALT5, CYP2A13,
KLK2, SLC35E3, MTCO1P1, KIR2DL5A, IGDCC3, AC110926.4, ZNF556, PLEKHD1, CARMIL2, DBF4B, HHLA2, RP11-566K19.12, KRTAP10-8, GRID2IP, CEACAM22P, LRTOMT, FUT3, TLCD3B, PROKR2, CARMIL3, TFAP2D, AC008132.13, ANKLE1, RSPH10B2, ONECUT1,
LRRD1, MAST1, MAS1, KRT9, KLHL35, SDK2, RNFT2, LRRK1, ATXN3, SCN2B, ZNF554, NIBAN3, CBX1P5, MDS2, MYT1L, SLC6A7, CFAP74, ZNF620, NPAP1P4, MAPK4, TMEM235, IDO2, PCDH11X, SAXO5, MAB21L4,
SLC6A3, PRR20C, DNAJB8, SULT2A1, TNFRSF13B, PALM3, P2RX5-TAX1BP3, PLA2G4D, RP11-702C7.2, USP17L14P, ACTL11P, CFAP92, GPR55, SPATA31A7, FAM27D1, IZUMO2, SGSM1, CYP8B1, SH2D3A, SRRM4, PPP2R2C, TP53AIP1, C1orf167, NADSYN1, RP11-452D2.2
